Relations of Homo sapiens PRMT6 in curated interaction databases, through Pathway Commons

PRMT6 interacts with AK8 (IntAct/BioGRID) [PMID 23455924]; AKT3 (IntAct/BioGRID) [PMID 28514442, 33961781]; AP1G2 (IntAct/BioGRID) [PMID 23455924]; ARFGEF2 (BioGRID) [PMID 33961781]; ASB3 (IntAct/BioGRID) [PMID 23455924]; ATG16L1 (IntAct/BioGRID) [PMID 20562859, 29634390]; ATP1A3 (BioGRID) [PMID 26186194]; AUNIP (BioGRID) [PMID 23455924]; BCAT1 (IntAct/BioGRID) [PMID 23455924]; BEX1 (BioGRID) [PMID 33961781]; BEX2 (BioGRID) [PMID 33961781]; BLZF1 (IntAct/BioGRID) [PMID 23455924]; BMP3 (IntAct/BioGRID) [PMID 23455924]; BRD4 (BioGRID) [PMID 32416067]; C8orf74 (IntAct/BioGRID) [PMID 23455924]; CDCA4 (IntAct/BioGRID) [PMID 23455924]; CETN2 (IntAct/BioGRID) [PMID 21988832]; CIRBP (IntAct/BioGRID) [PMID 28514442, 33961781]; CMTM8 (BioGRID) [PMID 33961781]; DCAF16 (IntAct/BioGRID) [PMID 23455924]; DDX23 (IntAct/BioGRID) [PMID 26186194, 28514442, 33961781]; DNAJA3 (IntAct/BioGRID) [PMID 23455924]; DNAJC12 (IntAct/BioGRID) [PMID 26186194, 28514442, 33961781]; DNALI1 (IntAct/BioGRID) [PMID 23455924]; DXO (IntAct/BioGRID) [PMID 23455924].
PRMT6 interacts with DYNC2LI1 (BioGRID) [PMID 26186194]; ELAVL1 (BioGRID) [PMID 19322201]; ENAH (IntAct/BioGRID) [PMID 26186194, 28514442, 33961781]; FBL (BioGRID) [PMID 16157300]; FBXO24 (IntAct/BioGRID) [PMID 32828318]; FCSK (BioGRID) [PMID 33961781]; FIP1L1 (IntAct/BioGRID) [PMID 23455924]; FKBP7 (IntAct/BioGRID) [PMID 23455924]; FOSL2 (BioGRID) [PMID 26186194]; FOXA1 (BioGRID) [PMID 27926873]; FOXC1 (BioGRID) [PMID 26186194]; FYCO1 (IntAct/BioGRID) [PMID 23455924]; FYN (IntAct/BioGRID) [PMID 23455924]; GBE1 (IntAct/BioGRID) [PMID 23455924]; GPS2 (BioGRID) [PMID 26070566]; GRHL3 (IntAct/BioGRID) [PMID 23455924]; GSTCD (IntAct/BioGRID) [PMID 23455924]; GTPBP2 (IntAct/BioGRID) [PMID 23455924]; H2AC18 (BioGRID) [PMID 23349634]; H2AC19 (BioGRID) [PMID 23349634]; H2BC21 (BioGRID) [PMID 23349634]; H3-5 (IntAct/BioGRID) [PMID 23455924]; H3C13 (BioGRID) [PMID 18077460, 18079182, 23349634]; H3C14 (BioGRID) [PMID 18077460, 18079182, 23349634]; H3C15 (BioGRID) [PMID 18077460, 18079182, 23349634].
PRMT6 interacts with H4C1 (BioGRID) [PMID 18079182, 23349634]; H4C11 (BioGRID) [PMID 18079182, 23349634]; H4C12 (BioGRID) [PMID 18079182, 23349634]; H4C13 (BioGRID) [PMID 18079182, 23349634]; H4C14 (BioGRID) [PMID 18079182, 23349634]; H4C15 (BioGRID) [PMID 18079182, 23349634]; H4C16 (BioGRID) [PMID 18079182, 23349634]; H4C2 (BioGRID) [PMID 18079182, 23349634]; H4C3 (BioGRID) [PMID 18079182, 23349634]; H4C4 (BioGRID) [PMID 18079182, 23349634]; H4C5 (BioGRID) [PMID 18079182, 23349634]; H4C6 (BioGRID) [PMID 18079182, 23349634]; H4C8 (BioGRID) [PMID 18079182, 23349634]; H4C9 (BioGRID) [PMID 18079182, 23349634]; HESX1 (IntAct/BioGRID) [PMID 23455924]; HEXIM1 (BioGRID) [PMID 29845934]; HMGA1 (IntAct/BioGRID) [PMID 16157300, 16293633]; HMGA2 (IntAct/BioGRID) [PMID 16293633]; HNRNPH2 (IntAct/BioGRID) [PMID 23455924]; HOXA1 (IntAct/BioGRID) [PMID 23455924]; HOXA5 (IntAct/BioGRID) [PMID 23455924]; HOXC4 (IntAct/BioGRID) [PMID 23455924]; HSPA2 (BioGRID) [PMID 33961781]; ID2 (IntAct/BioGRID) [PMID 23455924]; IGF2 (BioGRID) [PMID 33961781].
PRMT6 interacts with ILF2 (IntAct/BioGRID) [PMID 26186194, 28514442, 33961781]; ILF3 (BioGRID) [PMID 33961781]; IQSEC1 (BioGRID) [PMID 33961781]; KIAA0408 (IntAct/BioGRID) [PMID 23455924]; KIF9 (IntAct/BioGRID) [PMID 23455924, 25416956]; KIRREL1 (IntAct/BioGRID) [PMID 26186194, 28514442, 33961781]; KLHL20 (IntAct/BioGRID) [PMID 23455924]; LDHAL6B (IntAct/BioGRID) [PMID 23455924]; LEF1 (IntAct/BioGRID) [PMID 26186194, 28514442, 33961781]; LENG8 (IntAct/BioGRID) [PMID 23455924]; LINC02875 (IntAct/BioGRID) [PMID 23455924]; LOXL4 (IntAct/BioGRID) [PMID 23455924]; LRRC40 (BioGRID) [PMID 33961781]; LYPD4 (IntAct/BioGRID) [PMID 28514442, 33961781]; MADD (IntAct/BioGRID) [PMID 26186194, 28514442]; MALT1 (IntAct/BioGRID) [PMID 23455924]; MED28 (IntAct/BioGRID) [PMID 23455924]; METTL27 (IntAct/BioGRID) [PMID 23455924]; MLC1 (IntAct/BioGRID) [PMID 23455924]; MLF1 (BioGRID) [PMID 33961781]; MNDA (IntAct/BioGRID) [PMID 23455924]; MROH1 (BioGRID) [PMID 33961781]; MRPL38 (IntAct/BioGRID) [PMID 23455924, 28514442, 33961781]; MTF2 (IntAct/BioGRID) [PMID 23455924]; MTPAP (BioGRID) [PMID 33961781].
PRMT6 interacts with N4BP2L2 (IntAct/BioGRID) [PMID 26186194, 28514442, 33961781]; NEFL (IntAct/BioGRID) [PMID 23455924]; NOSTRIN (IntAct/BioGRID) [PMID 23455924]; NR1D2 (IntAct/BioGRID) [PMID 23455924]; NRM (BioGRID) [PMID 33961781]; OAS1 (IntAct/BioGRID) [PMID 23455924]; OPA3 (IntAct/BioGRID) [PMID 23455924]; PABPC1 (BioGRID) [PMID 16293633]; PCGF5 (IntAct/BioGRID) [PMID 23455924]; PELO (IntAct/BioGRID) [PMID 23455924]; PEX7 (IntAct/BioGRID) [PMID 23455924]; PGRMC2 (BioGRID) [PMID 33961781]; PPP1R1A (IntAct/BioGRID) [PMID 26186194, 28514442, 33961781]; PRNP (BioGRID) [PMID 36543142]; PSMD11 (IntAct/BioGRID) [PMID 23455924]; PYCR3 (IntAct/BioGRID) [PMID 23455924]; PYGO1 (IntAct/BioGRID) [PMID 23455924]; RAB29 (BioGRID) [PMID 33961781]; RAC1 (IntAct/BioGRID) [PMID 23455924]; RAD17 (IntAct/BioGRID) [PMID 23455924]; RASSF2 (IntAct/BioGRID) [PMID 23455924]; RBM3 (BioGRID) [PMID 33961781]; SEC23IP (IntAct/BioGRID) [PMID 26186194, 28514442, 33961781]; SERGEF (IntAct/BioGRID) [PMID 23455924]; SLU7 (IntAct/BioGRID) [PMID 23455924].
PRMT6 interacts with SMAD9 (IntAct/BioGRID) [PMID 23455924]; SMARCD1 (IntAct/BioGRID) [PMID 23455924]; SMG7 (BioGRID) [PMID 26186194, 33961781]; SNF8 (IntAct/BioGRID) [PMID 23455924]; SOST (IntAct/BioGRID) [PMID 28514442, 33961781]; SPATA22 (IntAct/BioGRID) [PMID 23455924]; SPIN1 (IntAct/BioGRID) [PMID 23455924]; SPIN4 (BioGRID) [PMID 33961781]; SPSB1 (IntAct/BioGRID) [PMID 23455924]; SRGAP3 (IntAct/BioGRID) [PMID 23455924]; SSX2IP (IntAct/BioGRID) [PMID 23455924]; STARD10 (IntAct/BioGRID) [PMID 23455924]; SUV39H1 (IntAct/BioGRID) [PMID 23455924]; TAFA3 (IntAct/BioGRID) [PMID 28514442]; TCF7L2 (IntAct/BioGRID) [PMID 28514442, 33961781]; TDO2 (IntAct/BioGRID) [PMID 23455924]; TEX35 (IntAct/BioGRID) [PMID 23455924]; TFCP2 (IntAct/BioGRID) [PMID 26186194, 28514442, 33961781]; THEMIS (IntAct/BioGRID) [PMID 23455924]; TMED5 (IntAct/BioGRID) [PMID 23455924]; TP73 (BioGRID) [PMID 26186194, 33961781]; TRIB2 (IntAct/BioGRID) [PMID 23455924]; TSC1 (IntAct/BioGRID) [PMID 23455924]; TUBA1A (BioGRID) [PMID 33961781]; TUBB8 (BioGRID) [PMID 33961781].
PRMT6 interacts with UBP1 (IntAct/BioGRID) [PMID 26186194, 28514442, 33961781]; UBR4 (BioGRID) [PMID 26186194]; UBR7 (BioGRID) [PMID 22863883]; UBXN10 (IntAct/BioGRID) [PMID 23455924]; WDFY3 (IntAct/BioGRID) [PMID 23455924]; ZFC3H1 (IntAct/BioGRID) [PMID 28514442, 33961781]; ZNF436 (IntAct/BioGRID) [PMID 23455924]; ZNF557 (BioGRID) [PMID 23455924]; ZNF57 (IntAct) [PMID 23455924]; ZSCAN9 (IntAct/BioGRID) [PMID 23455924].